microRNA set: receptor guanylyl cyclase signaling pathway (GO:0007168)
Species: Mus musculus
Database: miEAA, GO Annotations indirect mature

microRNAs (13):
mmu-miR-1192 mmu-miR-135a-5p mmu-miR-135b-5p mmu-miR-149-5p mmu-miR-1a-3p mmu-miR-3065-5p mmu-miR-3076-3p mmu-miR-3097-3p mmu-miR-335-3p mmu-miR-495-3p mmu-miR-541-5p mmu-miR-543-3p mmu-miR-654-5p
